Gene list: BCL11B
Species: Homo sapiens
Database: Harmonizome dataset Pathway Commons Protein-Protein Interactions
Description: B-cell CLL/lymphoma 11B (zinc finger protein). This gene encodes a C2H2-type zinc finger protein and is closely related to BCL11A, a gene whose translocation may be associated with B-cell malignancies. Although the specific function of this gene has not been determined, the encoded protein is known to be a transcriptional repressor, and is regulated by the NURD nucleosome remodeling and histone deacetylase complex. Four alternatively spliced transcript variants encoding distinct isoforms have been found for this gene. [provided by RefSeq, Aug 2013] (NCBI Entrez Gene Database, 64919)
Link: http://www.ncbi.nlm.nih.gov/gene/64919
Set type: interacting protein
Association: protein-protein associations from low-throughput or high-throughput protein-protein interaction data
Measurement: association by data aggregation

Genes (139):
CDK2AP1, CBX5, RB1, BRMS1L, TNRC18, HMG20A, ZMYM2, ZNF217, DDX41, CEP57, ARID4A, GATAD2A, CPSF1, IQCB1, CSNK2A1, MTA3, MIER2, SMARCC1, SAP130, LDB1, IKZF1, BDH1, GATAD1, HDAC6, CDYL,
ZNF609, ARID4B, USP9X, DNAJA1, PWWP2A, HMG20B, BCL11A, MBD3, SIN3A, MTA1, ETV6, PFDN2, SP1, PLAA, SIN3B, TBL1XR1, PHF21A, CHD4, RCOR3, VBP1, NOTCH1, ACIN1, ARID5B, KDM5A, NARS1,
BEND3, SNRNP70, GSE1, TIMM50, ADH5, MTA2, MYC, RCOR2, SUDS3, CTBP1, ZNF827, ZMYM3, ZNF592, KPNA3, PFDN5, USP47, KPNA4, IKZF2, ESD, TRMT61A, DNTTIP1, IDH2, RERE, ING1, USP7,
KPNA6, CSNK2B, ZNF512B, MIER1, SLC25A10, NR2F1, ZBTB2, TRERF1, TCF12, EHMT2, RUNX1, APPL1, EMSY, CBFA2T3, TAF1, TXNDC5, WDR5, ZMYND8, PFDN6, ZNF521, SSBP2, PUF60, BRMS1, IPO5, TRIM27,
SF3A1, UBC, ADNP, MBD2, MIER3, KDM1A, RREB1, BBX, RBBP7, SRRM2, SINHCAF, RBBP4, NR2F2, ZNF687, PHF12, SEC16A, HDIP1, ZNF516, ACTL6A, MIDEAS, ING2, TCF3, GATAD2B, SSBP3, KPNA1,
SAP30, HDAC2, DDX19A, HDAC3, HDAC1, TAL1, PML, NUP50, SUV39H1, SAP30L, LYL1, ACADM, RCOR1, CHD3
